PMC2742312-1479-7364-3-3-221-S3.PDF-421-KLF8 KLF8
Homo sapiens, Enrichr library Rummagene transcription factors

Study: PMC2742312
Set type: gene sets mined from supplementary tables of open-access papers
Resource: https://rummagene.com/

Genes (25):
- CXCR3 (C-X-C motif chemokine receptor 3)
- IGBP1 (immunoglobulin binding protein 1)
- NALF2 (NALCN channel auxiliary factor 2)
- SNX12 (sorting nexin 12)
- PJA1 (praja ring finger ubiquitin ligase 1)
- TAF1L (TATA-box binding protein associated factor 1 like)
- NLGN3 (neuroligin 3)
- KIF4A (kinesin family member 4A)
- UBQLN2 (ubiquilin 2)
- ZMYM3 (zinc finger MYM-type containing 3)
- EFNB1 (ephrin B1)
- ARR3 (arrestin 3)
- VSIG4 (V-set and immunoglobulin domain containing 4)
- ZC4H2 (zinc finger C4H2-type containing)
- PIN4 (peptidylprolyl cis/trans isomerase, NIMA-interacting 4)
- ING2 (inhibitor of growth family member 2)
- EDA (ectodysplasin A)
- KIF4B (kinesin family member 4B)
- TAF1 (TATA-box binding protein associated factor 1)
- FOXO4 (forkhead box O4)
- OGT (O-linked N-acetylglucosamine (GlcNAc) transferase)
- IGBP1C (IGBP1 family member C)
- IL2RG (interleukin 2 receptor subunit gamma)
- NONO (non-POU domain containing octamer binding)
- MSN (moesin)
